Compound: BP 897
Species: Homo sapiens
Database: DGIdb

Targets (4):
- DRD1 (dopamine receptor D1): DTC
- DRD3 (dopamine receptor D3): agonist; GuideToPharmacology
- CYP2D6 (cytochrome P450 family 2 subfamily D member 6 (gene/pseudogene)): DTC
- KCNH2 (potassium voltage-gated channel subfamily H member 2): DTC
